Organism: Mus musculus
Source: Mouse Genome Informatics, Mammalian Phenotype annotations of single-gene genotypes

Genes whose perturbation gives this phenotype (6):
- Cfl1 (cofilin 1, non-muscle): Cfl1<tm1.2Wit>/Cfl1<tm1.2Wit> PMID:15649475
- Dll1 (delta like canonical Notch ligand 1): Dll1<tm1Gos>/Dll1<tm1Gos> PMID:9109488
- Dll3 (delta like canonical Notch ligand 3): Dll3<pu>/Dll3<pu> PMID:9662403
- Fbxw7 (F-box and WD-40 domain protein 7): Fbxw7<tm1Kin>/Fbxw7<tm1Kin> PMID:14672936
- Hes7 (hes family bHLH transcription factor 7): Hes7<tm2.1Ybes>/Hes7<tm2.1Ybes> PMID:25248974
- Mesp2 (mesoderm posterior 2): Mesp2<tm1Ysa>/Mesp2<tm1Ysa> PMID:11973278; Mesp2<tm7(mespb)Ysa>/Mesp2<tm7(mespb)Ysa> PMID:11973278; Mesp2<tm1Ysa>/Mesp2<tm7(mespb)Ysa> PMID:11973278; 3 more

Phenotype: abnormal somite border morphology
any structural anomaly of the anatomical surface separating somites; somite formation requires the physical separation of somitic tissue from the initially continuous presomitic mesoderm (PSM), coalescence of cells in the forming somite, and the establishment of a stable border between the somite and the PSM; when a somite forms in the anterior end of the PSM, an intersomitic boundary (also called a fissure, gap, or cleft) emerges, and it is rapidly followed by a mesenchymal-to-epithelial transition of cells that face a forming gap
Identifier: MP:0012728
Synonyms: abnormal inter-somite border morphology; abnormal intersomitic boundary morphology; abnormal intersomitic fissure morphology; abnormal segmental border morphology; abnormal somite border cell morphology; abnormal somite boundary morphology
Parent terms: is a abnormal somite development
